Compound: Metubine iodide
Species: Homo sapiens
Database: DSigDB
Evidence: approved drug, PubChem bioassay activity

Targets (5):
- CHRNA1 (cholinergic receptor nicotinic alpha 1 subunit)
- CHRNB1 (cholinergic receptor nicotinic beta 1 subunit)
- CHRND (cholinergic receptor nicotinic delta subunit)
- CHRNE (cholinergic receptor nicotinic epsilon subunit)
- CHRNG (cholinergic receptor nicotinic gamma subunit)
